Organism: Danio rerio
Source: Gene Ontology annotations
Aspect: biological process
Evidence codes: IBA biological aspect of ancestor

Genes annotated directly (2):
- pttg1 (PTTG1 regulator of sister chromatid separation, securin): involved in, IBA
- sgo2 (shugoshin 2): involved in, IBA

Further genes annotated to more specific terms (14):
terb2, hormad1, tex15, gb:ex154042, mlh1, smc1b, bag6l, trip13, mei4, si:ch211-199g17.9, sycp1, spata22, prdm9, msh5

GO term: homologous chromosome segregation
The cell cycle process in which replicated homologous chromosomes are organized and then physically separated and apportioned to two sets during the first division of the meiotic cell cycle. Each replicated chromosome, composed of two sister chromatids, aligns at the cell equator, paired with its homologous partner; this pairing off, referred to as synapsis, permits genetic recombination. One homolog (both sister chromatids) of each morphologic type goes into each of the resulting chromosome sets.
Identifier: GO:0045143
Synonyms: meiosis I, chromosome segregation
Parent terms: is a meiotic chromosome segregation; part of meiosis I
Child terms with annotated genes: homologous chromosome pairing at meiosis (13); meiotic metaphase I homologous chromosome alignment (1); chromosome localization to nuclear envelope involved in homologous chromosome segregation (2)
